microRNA set: NONMMUG013979
Species: Mus musculus
Database: miEAA, NPInter mature

microRNAs (7):
- mmu-miR-721
- mmu-miR-6341
- mmu-miR-6382
- mmu-miR-301b-3p
- mmu-miR-6389
- mmu-miR-301a-3p
- mmu-miR-130b-3p
